Primary myelofibrosis
Homo sapiens, miEAA, MNDR precursor

microRNAs (2):
- hsa-mir-146b
- hsa-mir-223
